Aplasia of the phalanges of the 3rd toe
Homo sapiens, Human Phenotype Ontology gene annotations

Identifier: HP:0100362
Synonyms: Absent digital bone of the 3rd toe
Parent terms: is a Aplasia/Hypoplasia of the 3rd toe; is a Aplasia/Hypoplasia of the phalanges of the 3rd toe; is a Aplasia of the phalanges of the toes
Child terms with annotated genes: Absent middle phalanx of the 3rd toe (2)

Genes with this phenotype in their diseases (1):
- LMNA (lamin A/C): Dilated cardiomyopathy-hypergonadotropic hypogonadism syndrome (ORPHA:2229, very frequent)

Further genes annotated to more specific terms (2):
EOGT, HOXD13
